Organism: Rattus norvegicus
Source: miEAA, GO Annotations indirect mature

microRNAs (1):
rno-miR-124-3p

microRNA set: synaptic cleft (GO:0043083)
